GO term: NAD+ metabolic process
Species: Gallus gallus
Database: Gene Ontology annotations
Description: The chemical reactions and pathways involving nicotinamide adenine dinucleotide (NAD+), a coenzyme that interconverts with its reduced form, NADH, in many redox and catabolic reactions.
Identifier: GO:0019674
Synonyms: NAD (oxidized) metabolic process; NAD (oxidized) metabolism; NAD metabolic process; NAD metabolism; nicotinamide adenine dinucleotide metabolic process; nicotinamide adenine dinucleotide metabolism
Parent terms: is a purine nucleotide metabolic process; is a nicotinamide nucleotide metabolic process
Child terms with annotated genes: glycerol-3-phosphate shuttle (1); NADP+ biosynthetic process (4); NAD+ biosynthetic process (15); NAD+ catabolic process (2); malate-aspartate shuttle (6)
Aspect: biological process
Evidence codes: IBA biological aspect of ancestor; IEA electronic annotation

Genes annotated directly (2):
- MDH1B (malate dehydrogenase 1B): involved in, IBA
- NADK2 (NAD kinase 2, mitochondrial): involved in, IEA; IBA

Genes annotated directly: involved in, IEA (4):
NADK ME1 KMO GPD1L

Further genes annotated to more specific terms (23):
AFMID, ASPDH, GOT1, GOT2, GPD2, HAAO, IDO2, KYNU, MDH2, NADSYN1, NAMPTP1, NAPRT, NMNAT1, NMNAT2, NMNAT3, NMRK2, NUDT12, PNP, QPRT, SARM1, SLC25A12, SLC25A13, SLC25A22
